# PNN (pinin, desmosome associated protein)

Organism: Homo sapiens
Source: RegNetwork

Targets (16):
- DYNC1I2 (dynein cytoplasmic 1 intermediate chain 2)
- KRT19 (keratin 19)
- YWHAG (tyrosine 3-monooxygenase/tryptophan 5-monooxygenase activation protein gamma)
- PPIG (peptidylprolyl isomerase G)
- KRT18 (keratin 18)
- CTBP2 (C-terminal binding protein 2)
- SRRM2 (serine/arginine repetitive matrix 2)
- CNGB1 (cyclic nucleotide gated channel subunit beta 1)
- ZCCHC17 (zinc finger CCHC-type containing 17)
- SRSF4 (serine and arginine rich splicing factor 4)
- KRT8 (keratin 8)
- PNISR (PNN interacting serine and arginine rich protein)
- CTBP1 (C-terminal binding protein 1)
- RNPS1 (RNA binding protein with serine rich domain 1)
- PNN (pinin, desmosome associated protein)
- PRP4K (pre-mRNA processing factor kinase PRP4K)
